# negative regulation of gene expression (GO:0010629)

Organism: Homo sapiens
Source: miEAA, GO Annotations mature

microRNAs (61):
hsa-miR-29b-3p hsa-miR-186-5p hsa-miR-135b-5p hsa-miR-100-5p hsa-miR-338-3p hsa-miR-206 hsa-miR-21-3p hsa-miR-155-5p hsa-miR-515-5p hsa-let-7i-5p hsa-miR-183-5p hsa-miR-19a-3p hsa-miR-205-5p hsa-miR-93-5p hsa-miR-19b-3p hsa-miR-181a-5p hsa-miR-27a-5p hsa-miR-27a-3p hsa-miR-494-3p hsa-miR-1262 hsa-miR-199a-5p hsa-miR-98-5p hsa-miR-34a-5p hsa-miR-506-3p hsa-miR-146a-5p
hsa-miR-885-3p hsa-miR-492 hsa-miR-27b-3p hsa-miR-212-3p hsa-miR-200b-3p hsa-miR-185-3p hsa-miR-30c-2-3p hsa-miR-144-3p hsa-miR-92a-3p hsa-miR-214-3p hsa-miR-29c-5p hsa-miR-20a-5p hsa-miR-29a-3p hsa-miR-449a hsa-miR-125a-5p hsa-miR-106a-5p hsa-miR-128-3p hsa-miR-9-5p hsa-miR-101-3p hsa-miR-451a hsa-miR-33a-5p hsa-miR-106b-5p hsa-miR-509-3p hsa-miR-29c-3p hsa-miR-708-5p
hsa-miR-573 hsa-miR-125b-5p hsa-miR-21-5p hsa-miR-132-3p hsa-miR-99b-3p hsa-miR-185-5p hsa-miR-132-5p hsa-miR-140-5p hsa-miR-520c-3p hsa-miR-548c-3p hsa-miR-17-5p
